Organism: Homo sapiens
Source: miEAA, MNDR precursor

microRNAs (3):
hsa-mir-129-1, hsa-mir-150, hsa-mir-23b

microRNA set: Carcinoma thyroid
